Organism: Mus musculus
Source: miEAA, miRWalk GO mature

microRNAs (7):
mmu-miR-7b-5p, mmu-miR-425-5p, mmu-miR-1a-3p, mmu-miR-324-3p, mmu-miR-486a-5p, mmu-miR-181a-5p, mmu-miR-206-3p

microRNA set: GO0043403 skeletal muscle tissue regeneration
